Organism: Homo sapiens
Source: miEAA, miRWalk Organs mature

microRNAs (6):
- hsa-miR-124-3p
- hsa-miR-302a-3p
- hsa-miR-302b-3p
- hsa-miR-302c-3p
- hsa-miR-302d-3p
- hsa-miR-9-5p

microRNA set: Pluripotent Stem Cells
